GOBP_NECROPTOTIC_SIGNALING_PATHWAY
Mus musculus, MSigDB 2026.2.Mm, GO biological process

necroptotic signaling pathway

Exact source: GO:0097527

Members (9):
Fadd, Fas, Fasl, Mlkl, Ripk1, Ripk3, Tlr3, Tnf, Zbp1
